Organism: Homo sapiens
Source: Harmonizome dataset ENCODE Transcription Factor Targets (part 3 of 4)
Set type: transcription factor
Association: target gene-transcription factor associations by binding of transcription factor near transcription start site of gene
Measurement: transcription factor DNA-binding by ChIP-seq

Genes, continued:
MINDY3, MINDY4, MINPP1, MIOS, MIPEP, MIPOL1, MIR1-2, MIR103A1, MIR103B1, MIR10A, MIR1181, MIR1204, MIR1205, MIR1207, MIR1208, MIR1248, MIR1281, MIR1282, MIR1284, MIR1292, MIR1296, MIR1304, MIR1306, MIR1307, MIR130B,
MIR132, MIR135B, MIR142, MIR143, MIR144, MIR145, MIR146B, MIR1470, MIR148A, MIR148B, MIR152, MIR153-1, MIR1538, MIR1539, MIR155, MIR17, MIR17HG, MIR181A2HG, MIR181C, MIR181D, MIR18A, MIR1908, MIR191, MIR1914, MIR1915,
MIR1915HG, MIR193A, MIR193B, MIR194-1, MIR195, MIR196A1, MIR19A, MIR19B1, MIR200C, MIR20A, MIR21, MIR210, MIR210HG, MIR2110, MIR212, MIR215, MIR218-1, MIR22, MIR223, MIR2276, MIR22HG, MIR2861, MIR301B, MIR3064, MIR3125,
MIR3143, MIR3153, MIR3157, MIR3175, MIR3178, MIR3180-5, MIR3184, MIR3188, MIR3189, MIR3190, MIR3191, MIR3193, MIR3194, MIR3199-1, MIR3199-2, MIR320A, MIR320B1, MIR320C1, MIR330, MIR345, MIR3609, MIR3610, MIR3613, MIR3614, MIR3615,
MIR3618, MIR3646, MIR3648-1, MIR3649, MIR3651, MIR3652, MIR3655, MIR3656, MIR365A, MIR3661, MIR3662, MIR3665, MIR3667HG, MIR3678, MIR3684, MIR3687-1, MIR3688-1, MIR3688-2, MIR371A, MIR371B, MIR372, MIR373, MIR378D2, MIR3912, MIR3913-1,
MIR3913-2, MIR3917, MIR3918, MIR3924, MIR3928, MIR3936HG, MIR3939, MIR3960, MIR423, MIR425, MIR4257, MIR4258, MIR4262, MIR4273, MIR4276, MIR4278, MIR4280, MIR4285, MIR4307, MIR4318, MIR4322, MIR4323, MIR4422, MIR4423, MIR4426,
MIR4434, MIR4435-1, MIR4435-2, MIR4437, MIR4441, MIR4442, MIR4449, MIR4453, MIR4453HG, MIR4466, MIR4469, MIR4470, MIR4472-1, MIR4472-2, MIR4479, MIR4484, MIR4492, MIR449C, MIR4505, MIR4514, MIR4515, MIR4518, MIR4519, MIR451A, MIR451B,
MIR4521, MIR4522, MIR4523, MIR4524A, MIR4529, MIR4530, MIR4531, MIR4536-1, MIR4633, MIR4637, MIR4642, MIR4644, MIR4645, MIR4646, MIR4647, MIR4651, MIR4652, MIR4657, MIR4659A, MIR4659B, MIR4664, MIR4665, MIR4666A, MIR4668, MIR4674,
MIR4678, MIR4679-1, MIR4679-2, MIR4683, MIR4687, MIR4690, MIR4706, MIR4707, MIR4710, MIR4716, MIR4726, MIR4727, MIR4732, MIR4733, MIR4734, MIR4736, MIR4738, MIR4740, MIR4741, MIR4750, MIR4754, MIR4757, MIR4761, MIR4762, MIR4766,
MIR4767, MIR4772, MIR4774, MIR4775, MIR4781, MIR4784, MIR4791, MIR4792, MIR4795, MIR484, MIR497, MIR5047, MIR548AJ2, MIR548H2, MIR548H4, MIR548Q, MIR549A, MIR556, MIR557, MIR561, MIR570, MIR574, MIR580, MIR589, MIR590,
MIR591, MIR611, MIR622, MIR623, MIR626, MIR630, MIR632, MIR636, MIR638, MIR639, MIR647, MIR648, MIR650, MIR658, MIR659, MIR661, MIR663A, MIR663B, MIR7-3, MIR7-3HG, MIR718, MIR760, MIR761, MIR762, MIR769,
MIR9-1, MIR9-3, MIR92B, MIR933, MIR99B, MIRLET7A1, MIRLET7BHG, MIRLET7F1, MIRLET7I, MIS12, MIS18A, MIS18BP1, MISO1, MITD1, MITF, MIX23, MKI67, MKKS, MKLN1, MKNK1, MKNK2, MKRN1, MKRN2, MKRN3, MKS1,
MLEC, MLF1, MLF2, MLH1, MLKL, MLLT1, MLLT10, MLLT10P1, MLLT11, MLLT6, MLST8, MLX, MLXIP, MLXIPL, MLYCD, MMAA, MMAB, MMACHC, MMADHC, MMD, MMGT1, MMP15, MMP17, MMP19, MMRN2,
MMS19, MMS22L, MMUT, MNAT1, MND1, MNDA, MNMIP1, MNT, MNX1, MOAP1, MOB1A, MOB1B, MOB2, MOB3A, MOB3B, MOB3C, MOB4, MOCOS, MOCS1, MOCS2, MOCS3, MOGS, MOK, MON1A, MON1B,
MON2, MORC2, MORC3, MORF4L1, MORF4L2, MORN1, MORN2, MORN4, MORN5, MOSPD2, MOSPD3, MOV10, MOV10L1, MPC1, MPC2, MPDU1, MPG, MPHOSPH10, MPHOSPH6, MPHOSPH8, MPLKIP, MPND, MPP1, MPP2, MPP3,
MPPE1, MPRIP, MPST, MPV17, MPV17L2, MPZ, MPZL1, MPZL3, MR1, MRAS, MRE11, MRFAP1, MRFAP1L1, MRGBP, MRGPRG, MRGPRG-AS1, MRI1, MRM1, MRM2, MRM3, MRNIP, MROH6, MROH8, MRPL1, MRPL10,
MRPL11, MRPL12, MRPL13, MRPL14, MRPL15, MRPL16, MRPL17, MRPL18, MRPL19, MRPL2, MRPL20, MRPL21, MRPL22, MRPL23, MRPL24, MRPL27, MRPL28, MRPL3, MRPL30, MRPL32, MRPL33, MRPL34, MRPL35, MRPL36, MRPL37,
MRPL38, MRPL39, MRPL4, MRPL40, MRPL41, MRPL42, MRPL43, MRPL44, MRPL45, MRPL45P2, MRPL46, MRPL47, MRPL48, MRPL49, MRPL50, MRPL51, MRPL52, MRPL53, MRPL54, MRPL55, MRPL57, MRPL58, MRPL9, MRPS10, MRPS11,
MRPS12, MRPS14, MRPS15, MRPS16, MRPS17, MRPS18A, MRPS18C, MRPS2, MRPS21, MRPS22, MRPS23, MRPS24, MRPS25, MRPS26, MRPS27, MRPS28, MRPS30, MRPS31, MRPS33, MRPS34, MRPS35, MRPS5, MRPS6, MRPS7, MRPS9,
MRRF, MRS2, MRTFA, MRTO4, MS4A3, MS4A6A, MSANTD2, MSANTD3, MSANTD4, MSH2, MSH3, MSH6, MSI2, MSL1, MSL2, MSL3, MSL3B, MSMB, MSMO1, MSN, MSRA, MSRB1, MSRB2, MST1, MST1P2,
MST1R, MSTO1, MSTO2P, MSX1, MT1X, MT2A, MTA2, MTBP, MTCH1, MTCH2, MTCP1, MTDH, MTERF1, MTERF2, MTERF3, MTERF4, MTF1, MTF2, MTFMT, MTFP1, MTFR1, MTFR1L, MTFR2, MTG2, MTHFD1,
MTHFD1L, MTHFD2, MTHFD2L, MTHFR, MTHFS, MTHFSD, MTIF2, MTIF3, MTM1, MTMR10, MTMR11, MTMR12, MTMR14, MTMR2, MTMR3, MTMR4, MTMR8, MTMR9, MTNAP1, MTO1, MTOR, MTPAP, MTPN, MTR, MTRES1,
MTREX, MTRF1, MTRF1L, MTRFR, MTRNR2L2, MTRR, MTSS2, MTTP, MTURN, MTX1, MTX2, MUC1, MUC20, MUL1, MUM1, MUS81, MUTYH, MVB12A, MVD, MVK, MVP, MX1, MX2, MXD1, MXD3,
MXD4, MXI1, MXRA8, MYADM, MYB, MYBBP1A, MYBL1, MYBL2, MYBPHL, MYC, MYCBP, MYCBP2, MYCL, MYD88, MYDGF, MYEOV, MYG1, MYH10, MYH14, MYH7B, MYH9, MYL12A, MYL12B, MYL4, MYL6,
MYL6B, MYLIP, MYLK, MYLK-AS1, MYNN, MYO10, MYO15B, MYO18A, MYO18B, MYO19, MYO1D, MYO1G, MYO9A, MYO9B, MYORG, MYPOP, MYSM1, MYT1L, MZT1, MZT2A, MZT2B, N4BP1, N4BP2, N4BP2L1, N4BP2L2,
N4BP2L2-IT2, N4BP3, NAA10, NAA15, NAA16, NAA20, NAA25, NAA30, NAA35, NAA38, NAA40, NAA50, NAA60, NAA80, NAALAD2, NAB1, NAB2, NABP1, NABP2, NACA, NACAD, NACC1, NACC2, NADK, NADK2,
NADSYN1, NAE1, NAF1, NAGA, NAGK, NAGLU, NAGPA, NAIF1, NAMPT, NANOS1, NANP, NANS, NAP1L1, NAP1L4, NAP1L5, NAPA, NAPB, NAPEPLD, NAPG, NAPRT, NAPSB, NARF, NARS1, NARS2, NASP,
NAT10, NAT14, NAT8B, NAT9, NAV1, NAXD, NAXE, NBAS, NBEAL1, NBEAL2, NBN, NBPF1, NBPF10, NBPF15, NBPF7P, NBR1, NBR2, NCAPD2, NCAPD3, NCAPG, NCAPG2, NCAPH, NCAPH2, NCBP1, NCBP2,
NCBP3, NCDN, NCEH1, NCK1, NCK2, NCKAP1, NCKAP5L, NCKIPSD, NCLN, NCOA2, NCOA3, NCOA4, NCOA5, NCOA6, NCOA7, NCOR1, NCOR2, NCSTN, NDC1, NDC80, NDE1, NDEL1, NDFIP1, NDFIP2, NDOR1,
NDRG1, NDRG2, NDST2, NDUFA1, NDUFA10, NDUFA11, NDUFA12, NDUFA13, NDUFA2, NDUFA3, NDUFA5, NDUFA6, NDUFA7, NDUFA8, NDUFA9, NDUFAB1, NDUFAF1, NDUFAF2, NDUFAF3, NDUFAF4, NDUFAF5, NDUFAF6, NDUFAF7, NDUFAF8, NDUFB1,
NDUFB10, NDUFB11, NDUFB2, NDUFB3, NDUFB5, NDUFB6, NDUFB7, NDUFB8, NDUFB9, NDUFC1, NDUFC2, NDUFC2-KCTD14, NDUFS1, NDUFS2, NDUFS3, NDUFS4, NDUFS5, NDUFS6, NDUFS7, NDUFS8, NDUFV1, NDUFV2, NDUFV3, NEAT1, NEBL,
NECAB3, NECAP1, NECAP2, NECTIN2, NECTIN3, NECTIN3-AS1, NEDD1, NEDD4, NEDD4L, NEDD8, NEDD8-MDP1, NEFH, NEIL1, NEIL2, NEIL3, NEK1, NEK10, NEK11, NEK2, NEK4, NEK7, NEK8, NEK9, NELFA, NELFB,
NELFCD, NEMF, NEMP1, NEMP2, NENF, NES, NET1, NETO2, NEU1, NEU3, NEURL2, NEURL3, NEURL4, NEXN, NF1, NF2, NFASC, NFAT5, NFATC1, NFATC2, NFATC2IP, NFATC3, NFE2, NFE2L1, NFE2L2,
NFE2L3, NFIA, NFIB, NFIC, NFIL3, NFIX, NFKB1, NFKB2, NFKBIA, NFKBIB, NFKBID, NFKBIE, NFKBIL1, NFKBIZ, NFRKB, NFS1, NFU1, NFX1, NFXL1, NFYA, NFYB, NFYC, NGDN, NGLY1, NGRN,
NHEJ1, NHERF1, NHLRC2, NHLRC3, NHLRC4, NHP2, NHSL3, NIBAN1, NICN1, NIF3L1, NIFK, NINJ1, NIP7, NIPA1, NIPA2, NIPAL1, NIPAL3, NIPBL, NIPSNAP1, NIPSNAP2, NIPSNAP3A, NIPSNAP3B, NISCH, NIT1, NIT2,
NKAIN1, NKAP, NKAPD1, NKAPP1, NKD1, NKIRAS1, NKIRAS2, NKRF, NKTR, NKX3-1, NKX3-2, NLE1, NLGN3, NLK, NLN, NMD3, NME1, NME1-NME2, NME2, NME3, NME4, NME6, NME7, NMI, NMNAT1,
NMNAT3, NMRAL1, NMRK1, NMT1, NMT2, NMU, NNMT, NNT, NOA1, NOB1, NOC2L, NOC3L, NOC4L, NOCT, NOD1, NOD2, NOL10, NOL11, NOL12, NOL3, NOL6, NOL7, NOL8, NOL9, NOLC1,
NOM1, NONO, NOP10, NOP14, NOP14-AS1, NOP16, NOP2, NOP53, NOP56, NOP58, NOP9, NOPCHAP1, NOS1AP, NOS3, NOSIP, NOTCH1, NOTCH2NLA, NOVA2, NOXA1, NOXO1, NPAS1, NPAS4, NPAT, NPC1, NPC2,
NPHP1, NPHP3, NPHP3-ACAD11, NPHP3-AS1, NPHP4, NPL, NPLOC4, NPM1, NPM3, NPPA-AS1, NPR3, NPRL2, NPRL3, NPTN, NQO1, NQO2, NR1D1, NR1D2, NR1H2, NR1H3, NR2C1, NR2C2, NR2C2AP, NR2F2, NR2F6,
NR3C1, NR3C2, NR4A1, NR4A2, NR4A3, NR6A1, NRARP, NRAS, NRBF2, NRBP1, NRBP2, NRDC, NRDE2, NRF1, NRGN, NRIP1, NRIP2, NRIP3, NRM, NRN1, NRROS, NRSN2, NRXN2, NSA2, NSD1,
NSDHL, NSFL1C, NSG2, NSL1, NSMAF, NSMCE1, NSMCE2, NSMCE3, NSMCE4A, NSMF, NSRP1, NSUN2, NSUN3, NSUN4, NSUN5, NSUN6, NT5C, NT5C2, NT5C3A, NT5C3B, NT5DC1, NT5DC2, NT5DC3, NT5M, NTAN1,
NTHL1, NTM, NTMT1, NTPCR, NTRK1, NUAK2, NUB1, NUBP1, NUBP2, NUBPL, NUCB1, NUCB2, NUCKS1, NUCLEOLIN, NUDC, NUDCD1, NUDCD2, NUDCD3, NUDT1, NUDT12, NUDT13, NUDT14, NUDT15, NUDT16, NUDT16L1,
NUDT16L2P, NUDT17, NUDT18, NUDT19, NUDT2, NUDT21, NUDT22, NUDT3, NUDT4, NUDT4B, NUDT5, NUDT6, NUDT7, NUDT8, NUDT9, NUF2, NUFIP1, NUFIP2, NUGGC, NUMA1, NUMB, NUMBL, NUP107, NUP133, NUP153,
NUP155, NUP160, NUP188, NUP205, NUP210, NUP214, NUP35, NUP37, NUP42, NUP43, NUP50, NUP54, NUP58, NUP62, NUP62CL, NUP85, NUP88, NUP93, NUP98, NUS1, NUSAP1, NUTF2, NVL, NXF1, NXN,
NXNL2, NXPE3, NXPH3, NXPH4, NXT1, NXT2, NYAP1, OAF, OARD1, OAS1, OAS2, OAS3, OASL, OAT, OAZ1, OAZ2, OAZ3, OBI1, OBSL1, OCA2, OCEL1, OCIAD1, ODAD1, ODAD3, ODAD4,
ODC1, ODF2, ODF2L, ODR4, OFD1, OGA, OGDH, OGDHL, OGFOD1, OGFOD2, OGFOD3, OGFR, OGG1, OGT, OIP5, OIP5-AS1, OLA1, OLFML3, OLMALINC, OMA1, OMG, ONECUT2, OPA1, OPA3, OPHN1,
OPLAH, OPN3, OPN5, OPRL1, OPTN, OR13A1, OR2A12, OR2F1, OR2L13, OR2T1, OR2W1, OR4D5, OR4K1, OR4K17, OR4N3P, OR51B5, OR51T1, OR52A1, OR52A5, OR52N2, OR8B3, OR8G1, OR8G2P, ORAI1, ORAI2,
ORAI3, ORC1, ORC2, ORC3, ORC4, ORC5, ORC6, ORMDL1, ORMDL2, ORMDL3, OS9, OSBP, OSBPL11, OSBPL1A, OSBPL2, OSBPL3, OSBPL6, OSBPL8, OSBPL9, OSCAR, OSER1, OSGEP, OSGEPL1, OSGIN1, OSGIN2,
OSM, OSMR, OSR2, OST4, OSTC, OSTF1, OSTM1, OTOP2, OTUB1, OTUB2, OTUD1, OTUD3, OTUD4, OTUD5, OTUD6B, OTUD7B, OTULIN, OTULINL, OTX1, OVCA2, OXA1L, OXCT1, OXLD1, OXNAD1, OXR1,
OXSM, OXSR1, P2RX1, P2RX4, P2RX6, P2RX6P, P2RY1, P3H1, P3H3, P4HA1, P4HA2, P4HA3, P4HB, PA2G4, PAAF1, PABIR1, PABIR2, PABIR3, PABPC1, PABPC1L, PABPC4, PABPN1, PACC1, PACRG, PACRGL,
PACS1, PACS2, PACSIN2, PADI2, PAF1, PAFAH1B1, PAFAH1B2, PAFAH1B3, PAFAH2, PAGE5, PAGR1, PAICS, PAIP1, PAIP2, PAIP2B, PAK1, PAK1IP1, PAK2, PAK4, PALB2, PALM, PALS1, PALS2, PAM16, PAN2,
PAN3, PAN3-AS1, PANK1, PANK2, PANK3, PANK4, PANX1, PANX2, PAPOLA, PAPOLG, PAPSS1, PAPSS2, PAQR3, PAQR4, PAQR8, PARD6A, PARD6B, PARK7, PARL, PARN, PARP1, PARP10, PARP11, PARP12, PARP14,
PARP16, PARP2, PARP3, PARP4, PARP6, PARP9, PARPBP, PARS2, PARVA, PASK, PATL1, PATL2, PATZ1, PAXBP1, PAXBP1-AS1, PAXIP1, PAXX, PBDC1, PBK, PBLD, PBRM1, PBX1, PBX2, PBX3, PBX4,
PBXIP1, PC, PCBD1, PCBD2, PCBP1, PCBP1-AS1, PCBP2, PCCA, PCCB, PCDH10, PCDH9, PCDHB13, PCDHGA7, PCDHGB2, PCDHGB7, PCED1A, PCED1B, PCF11, PCGF1, PCGF2, PCGF3, PCGF5, PCGF6, PCID2, PCIF1,
PCK1, PCK2, PCLAF, PCM1, PCMT1, PCMTD1, PCMTD2, PCNA, PCNA-AS1, PCNP, PCNT, PCNX1, PCNX3, PCNX4, PCOLCE, PCOTH, PCP4, PCSK4, PCSK7, PCSK9, PCTP, PCYOX1, PCYOX1L, PCYT1A, PCYT2,
PDAP1, PDCD10, PDCD11, PDCD2, PDCD2L, PDCD4, PDCD5, PDCD6, PDCD6IP, PDCD7, PDCL, PDCL3, PDE11A, PDE12, PDE3B, PDE4A, PDE6D, PDE7A, PDE8A, PDF, PDHA1, PDHB, PDHX, PDIA3, PDIA4,
PDIA5, PDIA6, PDIK1L, PDK1, PDK2, PDK3, PDLIM1, PDLIM5, PDLIM7, PDP1, PDP2, PDPK1, PDPR, PDRG1, PDS5A, PDS5B, PDSS1, PDSS2, PDXDC1, PDXDC2P-NPIPB14P, PDXK, PDXP, PDZD11, PDZD7, PDZD8,
PEAK1, PEBP1, PECAM1, PEDS1, PEDS1-UBE2V1, PEF1, PEG10, PELI1, PELI3, PELP1, PEMT, PEPD, PER1, PER2, PER3, PES1, PET100, PET117, PEX1, PEX10, PEX11B, PEX11G, PEX12, PEX13, PEX14,
PEX16, PEX19, PEX2, PEX26, PEX3, PEX5, PEX6, PEX7, PF4V1, PFAS, PFDN1, PFDN2, PFDN4, PFDN5, PFKFB2, PFKFB3, PFKFB4, PFKL, PFKM, PFKP, PFN1, PFN2, PFN4, PGAM1, PGAP2,
PGAP3, PGBD4, PGCKA1, PGD, PGF, PGGHG, PGGT1B, PGK1, PGLS, PGM2, PGM2L1, PGM3, PGP, PGPEP1, PGRMC1, PGRMC2, PGS1, PHACTR4, PHAF1, PHAX, PHB1, PHB2, PHC1, PHC3, PHETA1,
PHF1, PHF10, PHF11, PHF12, PHF13, PHF14, PHF19, PHF2, PHF20, PHF20L1, PHF21A, PHF23, PHF5A, PHF6, PHF7, PHF8, PHIP, PHKA2, PHKB, PHKG2, PHLDA2, PHLDB3, PHLPP1, PHOSPHO1, PHOSPHO2,
PHOSPHO2-KLHL23, PHPT1, PHRF1, PHTF1, PHTF2, PHYH, PHYKPL, PI4K2A, PI4K2B, PI4KA, PI4KB, PIAS1, PIAS2, PIAS3, PIAS4, PIBF1, PICALM, PICK1, PIDD1, PIERCE1, PIEZO1, PIF1, PIGA, PIGB, PIGC,
PIGF, PIGG, PIGH, PIGK, PIGL, PIGM, PIGN, PIGO, PIGP, PIGQ, PIGS, PIGT, PIGU, PIGV, PIGW, PIGX, PIGY, PIH1D1, PIH1D2, PIK3C2A, PIK3C3, PIK3CA, PIK3CG, PIK3IP1, PIK3R1,
PIK3R2, PIK3R3, PIK3R4, PIKFYVE, PILRB, PIM1, PIM2, PIM3, PIMREG, PIN1, PIN4, PINK1, PINX1, PIP4K2A, PIP4K2B, PIP4K2C, PIP4P1, PIP4P2, PIP5K1A, PIP5K1B, PIP5K1C, PIP5KL1, PIR, PISD, PITHD1,
PITPNA, PITPNB, PITPNM1, PITRM1, PITX1, PITX3, PIWIL4, PJA2, PJVK, PKD1, PKD1L2, PKD2L2, PKHD1L1, PKIB, PKIG, PKLR, PKM, PKMYT1, PKN1, PKN2, PKN3, PKNOX1, PKP2, PKP3, PKP4,
PLA1A, PLA2G12A, PLA2G15, PLA2G6, PLAA, PLAAT4, PLAAT5, PLAC4, PLAG1, PLAGL1, PLAGL2, PLAU, PLAUR, PLBD2, PLCB3, PLCD3, PLCG1, PLCG2, PLCL1, PLD1, PLD2, PLD3, PLD4, PLD6, PLEC,
PLEKHA3, PLEKHA4, PLEKHA5, PLEKHA8, PLEKHA8P1, PLEKHB1, PLEKHB2, PLEKHF1, PLEKHF2, PLEKHG2, PLEKHG4, PLEKHH2, PLEKHH3, PLEKHJ1, PLEKHM1P1, PLEKHM2, PLEKHM3, PLEKHN1, PLEKHO2, PLGRKT, PLIN2, PLIN3, PLIN5, PLK1, PLK3,
PLK4, PLLP, PLN, PLOD1, PLOD3, PLP2, PLPBP, PLPP6, PLPPR2, PLPPR3, PLRG1, PLS1, PLSCR1, PLSCR2, PLSCR3, PLTP, PLXNA3, PLXNB2, PLXNB3, PLXND1, PM20D1, PMAIP1, PMEL, PMEPA1, PMF1,
PMF1-BGLAP, PML, PMM1, PMM2, PMPCA, PMPCB, PMS1, PMS2, PMS2P1, PMS2P3, PMS2P4, PMS2P5, PMVK, PNCK, PNISR, PNKD, PNKP, PNMA1, PNMA8A, PNMT, PNN, PNO1, PNOC, PNP, PNPLA2,
PNPLA3, PNPLA4, PNPLA6, PNPLA7, PNPLA8, PNPO, PNPT1, PNRC1, PNRC2, POC1A, POC1B, POC1B-GALNT4, POC5, PODNL1, PODXL2, POFUT1, POFUT2, POFUT3, POFUT4, POGK, POGLUT1, POGLUT2, POGLUT3, POGZ, POLA1,
POLA2, POLB, POLD1, POLD2, POLD3, POLD4, POLDIP2, POLDIP3, POLE2, POLE3, POLE4, POLG, POLG2, POLH, POLI, POLK, POLL, POLM, POLN, POLQ, POLR1A, POLR1B, POLR1C, POLR1D, POLR1E,
POLR1F, POLR1G, POLR2A, POLR2B, POLR2C, POLR2D, POLR2E, POLR2F, POLR2G, POLR2H, POLR2I, POLR2J, POLR2J3, POLR2J4, POLR2K, POLR2L, POLR2M, POLR3A, POLR3B, POLR3C, POLR3D, POLR3E, POLR3F, POLR3G, POLR3GL,
POLR3H, POLR3K, POLRMT, POM121, POM121C, POMGNT2, POMK, POMP, POMT1, POMT2, POMZP3, PON2, POP1, POP4, POP5, POP7, POR, PORCN, POT1, POU2F1, POU2F2, POU3F1, POU3F2, POU6F1, PP2D1,
PPA1, PPA2, PPAN, PPAN-P2RY11, PPARA, PPARD, PPARGC1B, PPAT, PPBPP2, PPCDC, PPCS, PPDPF, PPEF2, PPFIA1, PPFIA3, PPFIBP1, PPFIBP2, PPHLN1, PPIA, PPIB, PPIC, PPID, PPIE, PPIF, PPIG,
PPIH, PPIL1, PPIL2, PPIL3, PPIL4, PPIL6, PPM1B, PPM1D, PPM1F, PPM1G, PPM1H, PPM1J, PPM1K, PPM1L, PPM1N, PPME1, PPOX, PPP1CA, PPP1CB, PPP1CC, PPP1R12A, PPP1R12B, PPP1R12C, PPP1R13B, PPP1R13L,
PPP1R14A, PPP1R14B, PPP1R15A, PPP1R15B, PPP1R16B, PPP1R2, PPP1R21, PPP1R27, PPP1R35, PPP1R37, PPP1R3B, PPP1R3D, PPP1R3E, PPP1R3F, PPP1R7, PPP1R8, PPP1R9B, PPP2CA, PPP2CB, PPP2R1A, PPP2R1B, PPP2R2A, PPP2R2D, PPP2R3A, PPP2R3B,
PPP2R3C, PPP2R5A, PPP2R5B, PPP2R5C, PPP2R5D, PPP2R5E, PPP3CA, PPP3CA-DT, PPP3CB, PPP3CC, PPP3R1, PPP4C, PPP4R1, PPP4R1L, PPP4R2, PPP4R3A, PPP4R3B, PPP4R4, PPP5C, PPP6C, PPP6R1, PPP6R2, PPP6R3, PPRC1, PPT1,
PPTC7, PPWD1, PQBP1, PRADC1, PRAME, PRC1, PRCC, PRCP, PRDM1, PRDM10, PRDM10-DT, PRDM15, PRDM4, PRDX1, PRDX2, PRDX3, PRDX4, PRDX5, PRDX6, PREB, PRECSIT, PRELID1, PRELID2, PRELID3A, PRELID3B,
PREP, PREPL, PREX1, PRF1, PRG3, PRG4, PRH1-PRR4, PRICKLE3, PRICKLE4, PRIM1, PRIM2, PRIMPOL, PRKAA1, PRKAB1, PRKAB2, PRKACA, PRKACB, PRKAG1, PRKAR1A, PRKAR1B, PRKAR2A, PRKAR2B, PRKCA, PRKCB, PRKCD,
PRKCE, PRKCG, PRKCI, PRKCQ, PRKCSH, PRKCZ, PRKD2, PRKD3, PRKDC, PRKN, PRKRA, PRKRIP1, PRKX, PRMT1, PRMT2IP, PRMT3, PRMT5, PRMT6, PRMT7, PRMT9, PRNP, PROCA1, PROCR, PRORP, PRORSD1P,
PROS1, PROSER1, PROSER2, PROSER3, PRP4K, PRPF18, PRPF19, PRPF3, PRPF31, PRPF38A, PRPF38B, PRPF39, PRPF4, PRPF40A, PRPF40B, PRPF6, PRPF8, PRPS1, PRPS2, PRPSAP1, PRPSAP2, PRR11, PRR12, PRR13, PRR14,
PRR14L, PRR16, PRR19, PRR5-ARHGAP8, PRRC1, PRRC2C, PRRG1, PRRG2, PRRT1, PRRT3, PRSS21, PRSS22, PRSS27, PRSS30P, PRSS36, PRSS8, PRTFDC1, PRUNE1, PRX, PRXL2B, PRXL2C, PSAP, PSAT1, PSCA, PSD,
PSEN1, PSEN2, PSENEN, PSIP1, PSKH1, PSMA1, PSMA2, PSMA3, PSMA3-AS1, PSMA4, PSMA5, PSMA6, PSMA7, PSMB1, PSMB10, PSMB2, PSMB3, PSMB4, PSMB5, PSMB6, PSMB7, PSMB8, PSMC1, PSMC2, PSMC3,
PSMC3IP, PSMC4, PSMC5, PSMC6, PSMD1, PSMD10, PSMD11, PSMD12, PSMD13, PSMD14, PSMD2, PSMD3, PSMD4, PSMD5, PSMD6, PSMD7, PSMD8, PSMD9, PSME1, PSME2, PSME3, PSME3IP1, PSME4, PSMG1, PSMG2,
PSMG3, PSMG4, PSPC1, PSPH, PSRC1, PSTK, PSTPIP2, PTAR1, PTBP1, PTBP2, PTBP3, PTCD1, PTCD2, PTCD3, PTDSS1, PTDSS2, PTEN, PTER, PTGDR2, PTGDS, PTGER3, PTGER4, PTGES, PTGES2, PTGES3,
PTGR2, PTH2, PTK2, PTK2B, PTK6, PTMA, PTMS, PTOV1, PTP4A1, PTP4A2, PTPA, PTPDC1, PTPMT1, PTPN1, PTPN11, PTPN12, PTPN18, PTPN2, PTPN23, PTPN4, PTPN6, PTPN7, PTPN9, PTPRC, PTPRCAP,
PTPRN2, PTPRS, PTPRVP, PTRH1, PTRH2, PTRHD1, PTS, PTTG1, PTTG1IP, PUDP, PUF60, PUM1, PUM2, PUM3, PURA, PURB, PURG, PUS1, PUS10, PUS3, PUS7, PUS7L, PUSL1, PVR, PVRIG,
PVT1, PWP1, PWP2, PWWP2A, PWWP2B, PXK, PXMP4, PXN, PXT1, PYCARD, PYCR1, PYCR2, PYCR3, PYDC1, PYGB, PYGO2, PYROXD1, QARS, QDPR, QKI, QNG1, QPCTL, QPRT, QRICH1, QRSL1,
QSER1, QSOX1, QSOX2, QTMAN, QTRT1, QTRT2, R3HCC1, R3HCC1L, R3HDM1, R3HDM4, RAB10, RAB11A, RAB11B, RAB11FIP1, RAB11FIP2, RAB11FIP3, RAB11FIP5, RAB12, RAB13, RAB14, RAB18, RAB19, RAB1A, RAB1B, RAB20,
RAB21, RAB22A, RAB23, RAB24, RAB26, RAB27A, RAB28, RAB2A, RAB2B, RAB30, RAB31, RAB33A, RAB33B, RAB34, RAB35, RAB36, RAB39A, RAB39B, RAB3A, RAB3B, RAB3D, RAB3GAP1, RAB3GAP2, RAB3IL1, RAB3IP,
RAB40B, RAB40C, RAB42, RAB43, RAB4A, RAB4B, RAB4B-EGLN2, RAB5A, RAB5B, RAB5C, RAB5IF, RAB6A, RAB6B, RAB7A, RAB8A, RAB8B, RAB9A, RABAC1, RABEP1, RABEP2, RABEPK, RABGAP1, RABGAP1L, RABGEF1, RABGGTA,
RABGGTB, RABIF, RABL2A, RABL3, RABL6, RAC1, RAC2, RAC3, RACGAP1, RAD1, RAD17, RAD18, RAD21, RAD21-AS1, RAD21L1, RAD23A, RAD23B, RAD50, RAD51, RAD51AP1, RAD51AP2, RAD51B, RAD51C, RAD51D, RAD51L3-RFFL,
RAD52, RAD54B, RAD54L, RAD9A, RAD9B, RADIL, RAE1, RAET1E, RAET1K, RAF1, RAI1, RAI14, RALA, RALB, RALBP1, RALGAPA1, RALGAPA2, RALGAPB, RALGDS, RALGPS1, RALGPS2, RALY, RAMAC, RAN, RANBP1,
RANBP10, RANBP2, RANBP3, RANBP6, RANBP9, RANGAP1, RAP1A, RAP1B, RAP1GDS1, RAP2A, RAP2B, RAP2C, RAPGEF3, RAPGEF6, RAPGEFL1, RARS1, RARS2, RASA1, RASA2, RASA3, RASAL2, RASD1, RASD2, RASGEF1B, RASGRP2,
RASGRP4, RASIP1, RASL11B, RASSF1, RASSF3, RASSF4, RASSF7, RASSF8, RAVER1, RAX, RB1, RB1CC1, RBAK, RBAK-RBAKDN, RBBP4, RBBP5, RBBP6, RBBP7, RBBP8, RBBP9, RBCK1, RBFA, RBFOX2, RBIS, RBKS,
RBL1, RBL2, RBM10, RBM11, RBM12, RBM12B, RBM12B-AS1, RBM14, RBM14-RBM4, RBM15, RBM15B, RBM17, RBM18, RBM19, RBM20, RBM22, RBM23, RBM25, RBM26, RBM26-AS1, RBM27, RBM28, RBM3, RBM33, RBM34,
RBM38, RBM39, RBM4, RBM41, RBM42, RBM43, RBM45, RBM48, RBM4B, RBM5, RBM6, RBM7, RBM8A, RBMX, RBMX2, RBMXL1, RBP5, RBPJ, RBSN, RBX1, RC3H2, RCAN1, RCAN3, RCAN3AS, RCC1,
RCC1L, RCC2, RCCD1, RCE1, RCHY1, RCL1, RCN1, RCN2, RCN3, RCOR1, RCOR2, RCOR3, RCSD1, RCVRN, RDH10, RDH11, RDH14, RDM1, RDX, RECQL, RECQL4, RECQL5, REDIC1, REEP3, REEP4,
REEP5, REEP6, REG4, REL, RELA, RELB, RELCH, RELL1, RELL2, RELN, RELT, RENBP, REPIN1, REPS1, REPS2, RER1, RERE, RESF1, REST, RETREG2, RETREG3, RETSAT, REV1, REV3L, REX1BD,
REXO1, REXO2, REXO4, RFC1, RFC2, RFC3, RFC4, RFC5, RFESD, RFFL, RFK, RFNG, RFPL4B, RFT1, RFWD3, RFX1, RFX2, RFX3, RFX5, RFX7, RFXANK, RGL1, RGL2, RGMA, RGP1,
RGS10, RGS16, RGS19, RGS2, RGS5, RGS9, RGS9BP, RHAG, RHBDD1, RHBDD2, RHBDD3, RHBDF1, RHBDF2, RHBDL1, RHEB, RHEBL1, RHEX, RHNO1, RHOA, RHOB, RHOBTB1, RHOBTB3, RHOC, RHOF, RHOG,
RHOH, RHOQ, RHOT1, RHOT2, RHPN1, RHPN1-AS1, RHPN2, RIBC1, RIC1, RIC8A, RIC8B, RICTOR, RIDA, RIF1, RIGI, RIIAD1, RILP, RILPL2, RIMKLB, RIMOC1, RIMS3, RIN1, RING1, RINL, RINT1,
RIOK1, RIOK2, RIOK3, RIOX1, RIOX2, RIPK2, RIPOR1, RIT1, RITA1, RLF, RLIG1, RLIM, RMC1, RMDN1, RMDN3, RMI1, RMI2, RMND1, RMND5B, RMP64, RMRP, RNASE12, RNASE4, RNASEH1, RNASEH2A,
RNASEH2B, RNASEH2C, RNASEK, RNASEK-C17orf49, RNASEL, RNASET2, RND1, RND2, RNF10, RNF103, RNF11, RNF111, RNF113A, RNF114, RNF115, RNF121, RNF122, RNF123, RNF126, RNF128, RNF13, RNF130, RNF138, RNF139, RNF141,
RNF144A, RNF145, RNF146, RNF149, RNF151, RNF157, RNF166, RNF167, RNF168, RNF169, RNF170, RNF181, RNF182, RNF185, RNF187, RNF19A, RNF19B, RNF2, RNF20, RNF207, RNF213, RNF214, RNF215, RNF216, RNF216P1,
RNF217, RNF217-AS1, RNF220, RNF24, RNF25, RNF26, RNF31, RNF32, RNF32-DT, RNF34, RNF38, RNF4, RNF40, RNF41, RNF43, RNF44, RNF5P1, RNF6, RNF7, RNF8, RNFT1, RNFT2, RNGTT, RNH1, RNMT,
RNPC3, RNPEP, RNPEPL1, RNPS1, RNU11, RNU12, RNU4ATAC, RNU6ATAC, RO60, ROCK1, ROCK1P1, ROCK2, ROGDI, ROM1, ROMO1, ROPN1L, ROR2, RP2, RP9, RP9P, RPA1, RPA2, RPAIN, RPAP1, RPAP2,
RPAP3, RPE, RPF1, RPF2, RPGR, RPGRIP1L, RPIA, RPL10, RPL10A, RPL11, RPL12, RPL13, RPL13A, RPL13AP5, RPL14, RPL15, RPL17, RPL17-C18orf32, RPL18, RPL18A, RPL19, RPL19P12, RPL21, RPL21P28, RPL22,
RPL22L1, RPL23, RPL23A, RPL23AP53, RPL23AP7, RPL24, RPL26, RPL26L1, RPL27, RPL27A, RPL28, RPL29, RPL3, RPL30, RPL31, RPL32, RPL32P3, RPL34, RPL35, RPL35A, RPL36, RPL36A, RPL36A-HNRNPH2, RPL36AL, RPL37,
RPL37A, RPL38, RPL39, RPL39L, RPL4, RPL41, RPL5, RPL6, RPL7, RPL7A, RPL7L1, RPL9, RPLP0, RPLP1, RPLP2, RPN1, RPN2, RPP14, RPP25, RPP25L, RPP30, RPP38, RPP38-DT, RPP40, RPPH1,
RPRD1A, RPRD1B, RPRD2, RPS10, RPS10-NUDT3, RPS11, RPS12, RPS13, RPS14, RPS15, RPS15A, RPS16, RPS19, RPS19BP1, RPS2, RPS20, RPS21, RPS23, RPS24, RPS25, RPS26, RPS27, RPS27A, RPS27L, RPS28

Gene list: IRF1
interferon regulatory factor 1. IRF1 encodes interferon regulatory factor 1, a member of the interferon regulatory transcription factor (IRF) family. IRF1 serves as an activator of interferons alpha and beta transcription, and in mouse it has been shown to be required for double-stranded RNA induction of these genes. IRF1 also functions as a transcription activator of genes induced by interferons alpha, beta, and gamma. Further, IRF1 has been shown to play roles in regulating apoptosis and tumor-suppressoion. [provided by RefSeq, Jul 2008] (NCBI Entrez Gene Database, 3659)
Link: http://www.ncbi.nlm.nih.gov/gene/3659
